Organism: Homo sapiens
Source: Harmonizome dataset Allen Brain Atlas Prenatal Human Brain Tissue Gene Expression Profiles
Set type: tissue
Association: gene-tissue associations by differential expression of gene across tissues
Measurement: gene expression by microarray

High expression (877):
LOC100130507, CYP2D7, CFAP46, DTX1, PALM, CLIP2, URB1, TRIM28, FLJ20518, IQCN, FLJ42627, HSDL2-AS1, SPDYE2B, ODAD1, HAP1, CIC, IGLON5, ZNF329, SAMD1, TRPV3, SERPINA4, C10orf71, NOA1, RNF31, SERPINB13,
NCKAP5L, MPRIP, SNAPC4, POLRMT, SHANK1, LGALS13, NPDC1, ZNF705A, FAAP100, C1QTNF4, LOC389607, HSF1, NPIPB4, DYNAP, LOC441124, CTCFL, FAM167B, ZNF479, TRHR, CIRBP-AS1, ZCCHC14, NPIPB5, ANKRD2, TMED6, LRRC24,
NPIPB8, TBC1D16, LY6G5B, DAB2IP, CRIPAK, ZNF512B, SLC6A6, LIPN, TTBK1, PROSER3, RBM15B, GOLGA2, KRABD3, NPIPA5, PLEC, MLLT6, RGS8, SKI, ZBP1, MAST1, PHF2, GHDC, FAM194C, LOC100133150, KIF26A,
VARS2, UBN1, SBF1, MIB2, JPH4, PRDM2, DUSP8P1, KRTAP20-3, GP1BB, TSSC4, TMEM120B, OR51E1, NCLN, RPTOR, ARHGAP35, GMEB1, CHRNG, B4GALNT4, ZNF446, ASPNAT, DNAAF9, RABL6, AGAP1, IQCF3, TAF3,
CLEC12A, OR51F1, ADGRF4, KLF16, SMIM22, NPIPA3, FBRSL1, LRP3, SRC, ZNF665, TSC2, CAMSAP3, LIPH, BMF, SEC16A, THTPA, ANKRD50, NBPF11, LOC645937, TJP3, CCDC85C, CAPN15, EIF3L, CSRP3, SCRIB,
RIPOR1, ZNF880, LINC01000, ANKRD11, NBPF8, LOC392264, MAPK8IP2, ZNF676, SEMA3G, NPIPB15, WIZ, ZNF737, CD37, VN1R64P, WBP2, ZNF962P, PFAS, LY9, NBPF3, TNFRSF25, CICP22, DMPK, ARHGEF18, LOC730234, BCR,
GOLGA2P5, OR5AC2, YWHAEP5, MNT, NBPF10, GAL3ST2, DENND4B, ZFP3, HECA, PLPPR3, HDAC10, SSBP4, BAG6, HDAC5, LTBP4, PRX, VASH1, GATD1, EIF3LP3, PPP1R16A, CSAG1, TPRN, ZXDB, ZNF85, LINC00668,
SHANK3, ADAMTS7, DUSP8, TMEM105, CA5B, MCM3AP, PACS2, LINC01002, TIMM50, CDR2L, GJA4, MBD3, RPL28, MCF2L, DVL1, ZNF56P, FCRL1, TPGS1, LOC100131510, NCOR2, PIDD1, FDCSP, ZNF141, ZNF728, SLC35E1,
MEGF6, NINL, EEF2, MYLK2, SPNS2, PCNX2, LINC00593, TENT4A, CSF2RB, SOX12, LINC00543, GATAD2A, MLXIP, KRTAP5-7, ZNF730, CSAG4, PML, ZNF736, ZNF714, KRTAP4-8, ZNF429, USP42, TNPO2, FLJ16124, CAPN8,
HIP1, LOC730110, DCST2, ZNF66, SMARCA4, FOXS1, C10orf62, ZNF223, QPCTL, SZT2, POLR1E, KIF21B, UCP3, CCDC177, MAP3K10, ZNF467, EFNA2, MEGF8, KMT2B, FAM90A27P, SLC25A34, PANX2, NBPF15, SLFN14, TECTB,
RFX1, ADCY4, FUT7, LOC100131479, CCDC97, ZNF106, ZNF208, TMEM45B, ZNF595, ZNF524, PRRC2B, DLGAP1, GNA11, ZNF91, S100P, MICALL1, MAMSTR, SULT1C2, DUX4L15, GOLGA2P10, RAPSN, DHX37, CCDC57, TMEM187, PRR12,
TBX18, KLF13, HUWE1, ZNF43, CICP26, TSPAN14, ANKRD24, KCNE4, LPXN, MXD4, KRTAP12-1, MEX3D, SLC6A10P, IPO7, NOL6, SFN, SYMPK, MAN2B1, GGT3P, C11orf16, WDR13, MYO15B, RGS12, HMGA1, MTHFR,
HDAC4, TAS2R5, GAB2, BAIAP2-DT, C5orf46, EBF4, GMNC, SNAI3-AS1, ALMS1, BAHCC1, HIPK4, MIR600HG, HEMGN, TRAF7, LMNTD2, SLC35E2B, IWS1, GAPDH, GOLGA2P11, SPEG, MED13, BCORP1, UBXN1, KCTD7, INTS4P2,
LINC00158, LINC00997, HTRA4, CRAMP1, SARM1, C22orf46P, NPAS1, FLJ33534, SGCA, ARHGAP21, SH2B2, GSDMD, CLDN15, TSPEAR, ALMS1P1, ZSCAN4, CCDC83, LOC100130856, PDPK1, PHF20, CSH1, AGER, KLF2, CEP131, DOK2,
LINC01001, LEKR1, BRD10, RAX, FBRS, ELFN2, CLEC14A, DSC1, ZNF117, OBSCN-AS1, SRRM3, LOC346329, LRRC14, MICALL2, TNS2, CABIN1, PRRG3, TAS2R39, DUOX1, ZNF813, OR10G9, CLIP3, OR8U1, ZNF746, FTSJ3,
ZNF609, ARK2C, SP9, ATXN2L, EIF4B, NR2C2, POM121L8P, SOX17, MTG2, LINC00999, YLPM1, ZNF646, PPP1R12C, SLC26A1, MAMDC4, ZNF785, POM121B, TMEM86B, CHTF18, CROCCP3, MICAL1, MYLK3, ZNF681, FBXO41, ITGB7,
PALM3, ATP13A1, EEF1A2, RNPC3, SF3B3, ACKR5, STKLD1, ZXDC, ZZEF1, ACAP3, MYO5A, ADA2, RPS19, JPH3, CACNA1H, ALPI, ZNF319, BRD3, ZNF726, ZFTA, YEATS2, KRTAP10-7, ANKRD23, SETX, ILF3,
SLC2A14, SEPTIN7P2, RPL13, IRF2BP1, ACSL5, RBBP4P1, NCAM1-AS1, RASIP1, TESK1, ZC3H7A, ARID3A, TCAP, PRR35, DSG1, ALPL, ADAMTS10, ZBTB26, HTRA3, ABHD17B, BSN, INSC, SEMA6B, RRN3P2, CUEDC1, GPLD1,
ZNF37BP, FBXL16, TTC3, ZNF444, PLEKHM2, TBX2, IGBP1, ZNF761, CLEC3B, SH3BP5L, BCDIN3D, LOC100132658, RAB43, PEX6, ZBTB48, RBFOX2, MYBBP1A, SHARPIN, DGKD, STH, SP2, DLGAP3, CTAGE1, TNFRSF10A, CCL16,
LYL1, CT62, PGF, KDM6B, PKN1, CEP170P1, CDK11B, LRRC41, BTBD18, UBL4B, SAA1, HBA1, PABPC3, ASIC3, MUM1, PPP1R3F, HIC2, ZNF708, CD34, ZNF826P, SYK, USF2, ELMOD3, CILK1, PHKA2,
ZNF430, C9orf152, EMCN, MAP1S, ABCC13, SRSF10, RAB41, GRAP2, NOL9, MGC27345, DDX4, FLYWCH1, SUSD3, DNAJC5G, IFNLR1, SACK1H, PACS1, NTN5, AFG3L1P, GTSF1, ZNF99, ARSF, JUP, ZNF282, NUDT16,
MFSD2A, OBSCN, LAMC3, CTIF, CCDC120, OPN1MW, ARHGAP33, IPO9, OGFR, MKNK2, SPATA31D3, LAMB2P1, LRRC7, ZYX, YY1, PLEKHG6, MTCL2, MYH9, LOC100287869, SORCS3, MAP2K2, GTF2F1, TMCC2, NOP53, CBX1,
LEF1-AS1, TAS2R41, TAX1BP3, ITGA5, PAX7, CLASRP, APC2, ZNF843, SLCO2A1, PAX8, CAVIN3, TEK, SRCIN1, FGR, OR10G7, FLRT1, ZNF500, BCL6B, FXYD5, ZNF492, CTCF, PAQR6, KCNV2, ZNF107, PSMG3-AS1,
MYO18A, PRRC2A, KRTAP10-10, CUX2, OR5D14, SH3PXD2A, MSX1, ZSWIM4, REXO1, NEURL1B, IL1RAPL2, CD248, NPAS3, GFRAL, BICD2, FAM110D, LOC407835, GPRASP3, MTA1, UNC5B, LOC440311, KIF1C, B3GNT3, AMOTL2, LOC390282,
MINDY4, TMEM273, ALDH18A1, ZNF592, LOC100289026, KISS1, DEFB1, ACACA, H4C16, ARHGEF35, EP400, EIF5B, CARMN, GOLGA2P3Y, LINC00622, R3HDM2, TBX5, SFMBT2, ERVV-1, FOXC1, TRIM11, NF2, RALGAPB, LOC100268168, WTIP,
RBCK1, KCNJ14, NHERF4, MIER2, C16orf78, KLHL6, CSNK2A2, NSMF, GAS2L1P2, PTPA, ELL, NFIX, FAM50B, RPS26P11, CARD6, RGS5, AQP7P1, GPR173, GSE1, CP, ZNF142, CCDC117, TRIR, C1QTNF7, ZNF862,
ZNF749, ACD, SLC7A1, ADGRA2, SRF, MCUR1, GH1, KRTAP13-1, CXCR5, OLFML2A, JAK3, FBF1, ZEB1, PRPF6, NLRC3, TBXA2R, WWTR1-AS1, LRRC45, DNAJC5B, LOC340085, SHOX, BMI1, PTPN23, SERPINF2, ZC3H13,
PGLS, WDR72, IMMT, PROM2, TCEANC2, IAPP, RBM10, CLDN8, OR5L2, RAB11FIP3, CDA, RNASE1, ESRRB, AHNAK2, OR5H6, TOR4A, MEFV, MTSS2, ERCC5, CACNA1I, FAU, DKK4, APOBEC3A, RASD2, CRMA,
TRMT61A, LINC00294, EIF4BP3, ARID1A, FAM53B, BRSK2, COL18A1, WFIKKN1, CCDC9B, KCTD5, MAFIP, TXLNA, HNRNPA0, ZNF92, GOLGA8J, SMAD6, VWA2, TLCD3B, KCNH2, KAT6A, LINC00304, ECM1, POFUT1, ZNF598, CCNK,
RPL7A, ID3, SDK1, PLCG2, GIGYF1, EIF3F, SYCP2L, TBC1D13, GAS2L1, TKT, HCFC1, MACF1, ITIH2, TRIO, KRTAP19-8, GOLGA2P7, GOLGA6L5P, TIMD4, ADAMTS13, CACNA1A, ARHGAP4, PRPF8, OR51A7, RDH5, ADAT3,
HBZ, SAMD14, CAVIN4, OR9G4, GXYLT2, COX4I2, TAS2R9, PDCD7, LOC441666, FCER1A, SLFNL1, VAC14, SLC4A1, ADIPOQ, VSIR, KLRG1, ARTN, FOXK2, SPTAN1, TP73, KRTAP10-1, GPATCH2L, SCGB1D1, ADRA2C, GTF2H4,
AGRP, TAS1R1, SLC16A5, SOBP, TAF10, LOC649305, NCOA3, KPNA6, CELSR3, GRID1, EPHA6, LDHAL6A, LOC393078, TLCD2, FAR2P1, LOC157562, CASKIN2, ORM1, SPTBN2, FBLN2, SFI1, NHSL3, PPP1R16B, TMC4, LINC00265,
SUPT6H, C19orf53, SPACA3, DIO2, SPTA1, WDR4, IL4I1, SPINK7, NOM1, MGAT5B, MAN1C1, CD84, RAC3, LINC01548, DBNDD1, ARL4C, ZC3H7B, LINC00442, ST8SIA5, SCRT2, MSRA, GNL3L, TRIM35, SYNPO2L, LOC727820,
CTRL, IGF2, MFN2, AKR1A1, MAGEA2, ALAS2, POP1, FOXH1, ANKRD13B, KRT39, ULK1, LINC00632, GLYATL1P4, TRARG1, HSPA12B, WNT6, GOLGA3, SCGB1D2, C8orf74, IDUA, SH2D7, SLC38A5, ZNF124, NEUROG3, NAA11,
NAA35, PGPEP1, PAX4, CSDE1, DNAJC18, KCNAB3, RPIA, OR52N4, TMEM88, PPDPF, DARS2, PPP1R37, OTUD6A, PLEKHG2, MIF, COL1A1, SVEP1, GZMM, AARS2, MAGEB3, ESAM, DCANP1, KREMEN1, SOCS7, GPR132,
ROCK1, HHATL

Low expression (453):
HIGD1A, C6orf52, COG6, HDAC8, EID3, MAP2K4, SCCPDH, FAM149B1, KLHDC9, NMU, ZNF717, CCNA1, MISO1, ZFAND4, ATG4C, GCA, MRPL17, SPTSSB, DPH3P1, HERC4, FRMD6, MRPS28, MYF6, C12orf60, GK,
GCH1, DHRS12, COMMD10, CTH, SLC16A6P1, RETREG2, GPX3, GK3, OSTCP1, CHAC2, NUDT15, UGDH, YIPF6, MGST1, TMED10, DNAAF19, INSIG2, RIDA, SRSF6, GLO1, MFSD8, LOC646626, COMP, TIMM23, TMEM107,
GKAP1, TDRD9, CDS2, MKS1, TM2D1, BUB1B, UBL3, ZNF165, LYRM9, IMPA1, FAM185A, DNAAF4, DNAH14, SPR, METTL21A, COX11, SVOPL, IFNGR2, TMEM9B, GLT8D1, SLC50A1, ST8SIA4, LNPK, OSGIN2, PTGR1,
SELENOF, SMPD2, PIGP, SLC16A6, CCDC110, NDUFAF1, IL12A, PGM3, TMEM116, C16orf95, VPS36, ZNF691, WBP4, NUDT7, NMNAT3, ESPNL, PRELID3B, PIGK, CCT6B, NME5, HS2ST1, PIGB, VPS41, GABRB1, OR8H1,
ECT2, CHAF1B, FUT9, DDX1, IGSF22, KLHDC8B, CLN5, TMEM42, CHEK1, AVPI1, PTCD2, TMC7, ITM2B, MCFD2, ZFYVE21, SMIM12, ERO1A, CUL4A, RABL3, SPINK2, SPCS2, SPANXA2-OT1, NUDT9P1, SACM1L, SPICE1,
CABCOCO1, INTS14, MREG, RBM41, ABHD3, GPR160, TMEM50B, DNAJB4, LAMP2, GSTM1, POLR2K, GTF2E1, EMC9, MSTN, AVEN, DNAJC10, SEC23A, SLC38A6, MDH1B, CCDC126, KHDC1, TIMMDC1, SLC9D1, RHPN2, FAM86C1P,
SATL1, LOC729603, ANO5, XPA, ZBTB11-AS1, DPY30, ZCWPW2, GOLPH3L, PEX11A, LRRC34, SMPX, CKAP2, MEGF10, TMEM248, PPM1B, CEP44, GLYATL1, ETV1, LINC02716, RLN1, LMBRD1, ALCAM, ITM2C, GLUD1, FBXO4,
FAM182B, LINC03124, DNPH1, ZBTB10, E2F3, PARS2, ZNF662, PLCH1, LRRTM3, ETFA, PEX2, PEX19, FNTB, PTPRS, LINC00339, MANBA, LRRC23, OSTCP2, DAD1, CENPE, RHEB, PSMB1, UPRT, UBE2A, SOD2,
LIN52, FKBP3, SLC35A3, LOC400756, TM9SF3, HSBP1, TTC39B, PAAF1, TRPC1, MEST, CLCNKB, ATP23, TMED10P1, RBBP7, DUT, COA1, TMEM62, CHODL, GATM, PNPT1, LOC389831, NIT2, TPI1, MAOB, GIN1,
ZDHHC4, KIF6, FEM1C, SDCBP2, EMC2, CATSPER3, CXCL2, STXBP3, MTCH1, RIPK1, CBY1, GLUD2, AIG1, B9D1, BTN2A1, PGK1, MYDGF, EEF2KMT, OXNAD1, ZDHHC6, DNALI1, MICU2, PRIMPOL, NCEH1, ADAM21,
RNF175, ARL8B, SLC71A1, SESN1, RGS20, SCO1, PGGT1B, OSBPL1A, CDC50A, TRIM48, ULK4P3, MTERF1, CTSL3P, MKKS, ASH1L-AS1, LANCL1, KDELR1, MGAT4A, TRIM51EP, TM7SF3, TSPAN3, ZDHHC1, PTPRJ, LOC100287015, ARL6IP1,
SLC2A11, TRIL, BRMS1L, RCN2, TFB2M, FAM86B1, LINC02901, LRP11, INGX, SUDS3, RAB21, TMEM184C, PRORP, NUP62CL, CANX, MOB4, PEX11G, FAM47E, ABCA5, TLL2, CDC14B, DNAAF11, RMI2, PPIL1, SAMD13,
GGACT, DPH3, GRAMD2A, MALT1, RIPK2, SNX6, PYCR1, PSMC2, BAG2, MRPL35, S100A2, C22orf15, FAM86B3P, FAM135A, OSM, LOC100288798, LRRC4C, AMFR, SRP14, SLC35F5, TMEM41B, TRIM51G, FBXO5, DUSP10, OSTC,
ABCA11P, TSNAXIP1, SENP2, WDR41, FBXO3, PEX7, AHI1, SRI, SOD1, PTPN20, KCNK10, PEX11B, TMEM205, CASD1, CD27-AS1, ACSS3, KRTAP25-1, CTSF, TMEM242, CD47, FZD5, CIP2A, GDF6, RNF7, CTSLP6,
ETFRF1, RNF141, VAT1L, LOC100128416, COPS4, HOPX, MACIR, SPIN4, TMEM165, LOC100272217, ZNF576, SPA17, UBL5, DPY19L2P2, ACBD3, RFESD, EME1, BNIP1, RASL11A, SAXO2, OR1N1, XRCC4, KCNJ11, PIGS, PNPLA4,
CEP57L1, STK17A, LDHA, LRRC40, FUT8-AS1, SMIM30, RPEL1, ANO10, GHITM, DNAI7, KCNN3, SIRT3, PPA2, NCK1, ZNG1A, PCBD1, PRR15, ARHGAP5-AS1, PHYHIPL, NAA20, ATXN7L3B, CLCN1, OR7E24, CIB1, SPAG16,
NARS2, GCAT, PRMT9, CGN, DNAJC19, ZC2HC1C, SIAE, CLDN23, PSMA6, TMEM263, TRIM25, C1GALT1, LACTB2, FLJ21408, FOLH1B, RPE, STARD3NL, ERMAP, ANAPC10, RUMY4, FUCA2, WDR5, GYG2, ERLIN2, TMEM47,
BRCC3, DEGS1, NAA15, MLIP, ZNF45, TBC1D20, ADAMTS3, SIKE1, TSGA10, CFAP90, LIN7C, PDIA6, OAZ1, DCBLD1, FZD9, BORCS7, RALB, OXGR1, LIPA, ZNG1E, BASP1-AS1, TMED5, SWI5, RYK, RNF183,
C3orf38, CPE, RNF2

Gene list: MZ in midlateral extrastriate cortex (area 19)
